Organism: Mus musculus
Source: miEAA, GO Annotations indirect mature

microRNAs (5):
- mmu-miR-30e-5p
- mmu-miR-466l-5p
- mmu-miR-466d-5p
- mmu-miR-466k
- mmu-miR-466i-5p

microRNA set: maintenance of protein location (GO:0045185)
